Organism: Homo sapiens
Source: Enrichr library PhenGenI Association 2021
Set type: genes mapped to variants associated with a trait
Resource: https://www.ncbi.nlm.nih.gov/gap/phegeni

Genes (97):
LRRTM4, EHMT2, LINC00606, ATP5F1AP4, RNA5SP144, LPAR3, CNTN3, ATP5F1EP1, ACOXL, RPS27P22, LINC01020, SLC45A1, BZW1P2, SEMA3C, ASCC3, SUCLA2P2, FAABTP, MEN1, ZNF863P, LOC102724422, DIPK2A, ACBD4, MIR3201, SNRPD2P1, LINC00644,
LINC00473, MIR885, SLC13A5, ARHGAP44, PDE4B, YRDCP3, ASTN2, DCBLD1, DDHD1, IL19, LINC00229, GCNT1P2, NKAIN2, MIR4431, GCFC2, C2, RGS6, PLXNA4, NETO1, CDC42BPG, HTR7, PRDM9, THAP2, SUPT16HP1, NXN,
DDX6P2, RAB21, PDE10A, RAP1BP2, KRT18P32, LRRC58, SOX5, IRX1, HGF, RPS3AP46, HMGB1P21, PCM1, EEF1A1P9, KLF6, CD200R1, MIR548AB, SLC2A9, CPEB2-DT, CADPS, PBX3, ARSB, SOHLH2, RPP30, FBXL7, LINC00907,
RPS3AP9, DLGAP1, IL20, MVB12B, RAB30, CCDC169-SOHLH2, MOB1AP1, SLC4A1APP2, AKR1C1, LINC00207, LINC00898, LSAMP-AS1, ARHGEF38, MIPEPP2, RPL7AP18, GOT2P4, ZBTB12, AKAP6, EML6, PITRM1-AS1, LINC00323, SLC22A9

Set: Surveys And Questionnaires
